# X-linked mental retardation Gustavson type

Organism: Mus musculus
Source: Alliance of Genome Resources disease annotations
Evidence codes: IEA electronic annotation

A syndromic X-linked intellectual disability that is characterized by intrauterine growth retardation, microcephaly, hypotonia, and severe global developmental delay, usually resulting in death in infancy or early childhood that has material basis in hemizygous mutation in the RBMX gene on chromosome Xq26.

Associated genes (3):
- Gm7324 (predicted gene 7324): implicated via orthology, IEA based on RBMX (Hsa)
- Rbmx (RNA binding motif protein, X chromosome): implicated via orthology, IEA based on RBMX (Hsa)
- Rbmxl1 (RNA binding motif protein, X-linked like-1): implicated via orthology, IEA based on RBMX (Hsa)

Identifier: DOID:0081123
Synonyms: GUST; Gustavson syndrome; Gustavson type of X-linked syndromic intellectual developmental disorder; intellectual developmental disorder with optic atrophy, deafness, and seizures; intellectual developmental disorder, X-linked syndromic, Gustavson type; Mental retardation with optic atrophy, deafness, and seizures
Parent terms: is a syndromic X-linked intellectual disability; is a visual epilepsy; is a optic atrophy; is a Deafness
